# GOCC_TRNA_INTRON_ENDONUCLEASE_COMPLEX

Organism: Mus musculus
Source: MSigDB 2026.2.Mm, GO cellular component

tRNA-intron endonuclease complex

Members (5):
Clp1 Tsen15 Tsen2 Tsen34 Tsen54

Exact source: GO:0000214
